Phenotype: decreased circulating triglyceride level
Species: Mus musculus
Database: Mouse Genome Informatics, Mammalian Phenotype annotations of single-gene genotypes
Description: reduced concentration of naturally occurring esters of three fatty acids and glycerol in the blood; triglycerides are widespread in adipose tissue, commonly circulate in the blood in the form of lipoproteins, and are involved in the process of bidirectional transference of adipose fat and blood glucose with the liver
Identifier: MP:0002644
Synonyms: reduced circulating triglyceride level
Parent terms: is a decreased triglyceride level; is a abnormal circulating triglyceride level
Child terms with annotated genes: decreased circulating VLDL triglyceride level (15)

Genes whose perturbation gives this phenotype (252):
- Hif1an: Hif1an<tm1.2Rsjo>/Hif1an<tm1.2Rsjo> PMID:20399150
- Bbs5: Bbs5<tm1b(EUCOMM)Wtsi>/Bbs5<tm1b(EUCOMM)Wtsi>
- Abhd5: Abhd5<tm1.1Rze>/Abhd5<tm1.1Rze> PMID:20023287
- Ostm1: Ostm1<om>/Ostm1<om> PMID:23160729
- Hells: Hells<tm1a(EUCOMM)Wtsi>/Hells<tm1a(EUCOMM)Wtsi>
- Wac: Wac<tm2b(EUCOMM)Wtsi>/Wac<+>
- Foxo1 (forkhead box O1): Foxo1<tm2.1Dac>/Foxo1<tm2.1Dac> PMID:22055502
- Ppp5c: Ppp5c<tm1a(EUCOMM)Wtsi>/Ppp5c<tm1a(EUCOMM)Wtsi>
- Snx12: Snx12<em1(IMPC)J>/Y
- Mgll: Mgll<tm1.1Rzim>/Mgll<tm1.1Rzim> PMID:21454566
- Ttc39b: Ttc39b<tm1e(EUCOMM)Wtsi>/Ttc39b<+>
- Dll1: Dll1<m1Mhda>/Dll1<+> PMID:19562077; Dll1<tm1Gos>/Dll1<+> PMID:19562077
- Dbnl: Dbnl<tm1b(KOMP)Wtsi>/Dbnl<tm1b(KOMP)Wtsi>
- Gnas: Gnas<tm1Lsw>/Gnas<+> PMID:10712433
- Atp13a3: Atp13a3<em1(IMPC)J>/Atp13a3<em1(IMPC)J>
- Pnpla8 (patatin-like phospholipase domain containing 8): Pnpla8<tm1Rigr>/Pnpla8<tm1Rigr> PMID:36719796
- Tial1: Tial1<tm1b(EUCOMM)Wtsi>/Tial1<+>
- Uox: Uox<em1Cli>/Uox<em1Cli> PMID:28729031
- Slc5a10: Slc5a10<tm1Csk>/Slc5a10<tm1Csk> PMID:23451068
- Cacna2d3: Cacna2d3<tm1b(KOMP)Wtsi>/Cacna2d3<+>
- Aldoc: Aldoc<tm1.1(KOMP)Vlcg>/Aldoc<tm1.1(KOMP)Vlcg> PMID:38417553
- Slc29a3: Slc29a3<em1(IMPC)Wtsi>/Slc29a3<em1(IMPC)Wtsi>
- Psph: Psph<tm1.1(KOMP)Vlcg>/Psph<+>
- Zfp704: Zfp704<tm1a(EUCOMM)Wtsi>/Zfp704<tm1a(EUCOMM)Wtsi>
- Ces1d (carboxylesterase 1D): Ces1d<tm1Reli>/Ces1d<tm1Reli> PMID:20197051
- Phyh: Phyh<tm1Safe>/Phyh<tm1Safe> PMID:19004801
- Ceacam2: Ceacam2<tm1Snaj>/Ceacam2<tm1Snaj> PMID:20381490
- Apoe: Apoe<tm1Unc>/Apoe<tm1Unc> PMID:15304490; Apoe<tm3(APOE*4)Mae>/Apoe<tm3(APOE*4)Mae> PMID:10359567
- Cd36: Cd36<tm1Mfe>/Cd36<tm1Mfe> PMID:25596128; Cd36<em1(IMPC)Mbp>/Cd36<em1(IMPC)Mbp>
- Ldlr (low density lipoprotein receptor): Ldlr<tm1Her>/Ldlr<tm1Her> PMID:12937162
- Xbp1: Xbp1<tm1a(EUCOMM)Wtsi>/Xbp1<+>
- Pycr1 (pyrroline-5-carboxylate reductase 1): Pycr1<tm1(KOMP)Vlcg>/Pycr1<tm1(KOMP)Vlcg> PMID:33734376
- Scd1: Scd1<tm1Ntam>/Scd1<tm1Ntam> PMID:18054317
- Spart: Spart<tm1.1Xen>/Spart<tm1.1Xen> PMID:22619377
- Clps: Clps<tm1Lowe>/Clps<tm1Lowe> PMID:11751900
- Mtfmt: Mtfmt<em1Heb>/Mtfmt<+> PMID:36983072
- Slurp1: Slurp1<tm1Lex>/Slurp1<tm1Lex> PMID:24499735
- Abcd3: Abcd3<em1(IMPC)J>/Abcd3<em1(IMPC)J>
- Bag3: Bag3<tm1.1Jhl>/Bag3<tm1.1Jhl> PMID:18840758
- Mysm1: Mysm1<tm1a(KOMP)Wtsi>/Mysm1<tm1a(KOMP)Wtsi>; Mysm1<tm1a(KOMP)Wtsi>/Mysm1<+>
- Ywhab (tyrosine 3-monooxygenase/tryptophan 5-monooxygenase activation protein, beta polypeptide): Ywhab<tm1b(EUCOMM)Hmgu>/Ywhab<tm1b(EUCOMM)Hmgu>
- Mc3r: Mc3r<tm1Butl>/Mc3r<tm1Butl> PMID:21984834
- Cyp4b1: Cyp4b1<tm1b(KOMP)Wtsi>/Cyp4b1<tm1b(KOMP)Wtsi>
- Gm5134 (predicted gene 5134): Gm5134<tm1a(EUCOMM)Hmgu>/Gm5134<tm1a(EUCOMM)Hmgu>
- Dym: Dym<em1(IMPC)Tcp>/Dym<em1(IMPC)Tcp>
- Ube2b: Ube2b<tm1a(EUCOMM)Wtsi>/Ube2b<+>
- Cideb: Cideb<tm1Pli>/Cideb<tm1Pli> PMID:17646209
- Csnk2a2: Csnk2a2<em1(IMPC)Mbp>/Csnk2a2<em1(IMPC)Mbp>
- Hnf4a: Hnf4a<tm2.1Mwei>/Hnf4a<tm2.1Mwei> PMID:16498401
- Ppp1r3b: Ppp1r3b<tm1.1Arte>/Ppp1r3b<+> PMID:19275933
- Nucks1: Nucks1<tm1b(EUCOMM)Hmgu>/Nucks1<tm1b(EUCOMM)Hmgu>
- Ces2a: Ces2a<tm1(KOMP)Vlcg>/Ces2a<tm1(KOMP)Vlcg> PMID:37059417
- Igfbp3: Igfbp3<tm1Lex>/Igfbp3<tm1Lex> PMID:20926583
- Dhcr24: Dhcr24<tm1a(EUCOMM)Wtsi>/Dhcr24<+>
- Mpc2: Mpc2<em2Finc>/Mpc2<em2Finc> PMID:24910426
- Lpin2: Lpin2<tm1Reue>/Lpin2<tm1Reue> PMID:22908270
- Pfas: Pfas<em1(IMPC)J>/Pfas<+>
- Acsl5: Acsl5<tm1.1(KOMP)Vlcg>/Acsl5<tm1.1(KOMP)Vlcg>
- Cap2: Cap2<tm1a(EUCOMM)Wtsi>/Cap2<tm1a(EUCOMM)Wtsi>
- Cnpy2: Cnpy2<tm1.2Zhli>/Cnpy2<tm1.2Zhli> PMID:28869608
- Hsd3b7 (hydroxy-delta-5-steroid dehydrogenase, 3 beta- and steroid delta-isomerase 7): Hsd3b7<tm1Rus>/Hsd3b7<tm1Rus> PMID:17601774
- Fam117b: Fam117b<tm1a(EUCOMM)Wtsi>/Fam117b<tm1a(EUCOMM)Wtsi>
- Wwox: Wwox<tm1Ria>/Wwox<tm1Ria> PMID:18487609
- Apob: Apob<tm1Unc>/Apob<tm1Unc> PMID:8460149; Apob<tm1Unc>/Apob<+> PMID:8460149; Apob<tm1Sgy>/Apob<tm1Sgy> PMID:8692825; 4 more
- Cldn23: Cldn23<em1(IMPC)J>/Cldn23<em1(IMPC)J>
- Lyn: Lyn<tm1b(EUCOMM)Hmgu>/Lyn<tm1b(EUCOMM)Hmgu>
- Mpzl3: Mpzl3<tm1Tacz>/Mpzl3<tm1Tacz> PMID:23715724
- Slc35f6: Slc35f6<tm1a(EUCOMM)Wtsi>/Slc35f6<tm1a(EUCOMM)Wtsi>
- Mark4: Mark4<Gt(XG191)Byg>/Mark4<Gt(XG191)Byg> PMID:22992738
- Adipor2: Adipor2<tm2Dgen>/Adipor2<tm2Dgen> PMID:17068142
- Pparg: Pparg<tm1Laz>/Pparg<tm1Laz> PMID:14536066; Pparg<tm1.1Auw>/Pparg<tm1.1Auw> PMID:19117549
- Cisd2 (CDGSH iron sulfur domain 2): Cisd2<tm1a(EUCOMM)Wtsi>/Cisd2<tm1a(EUCOMM)Wtsi>
- Scube3: Scube3<m1Mhda>/Scube3<m1Mhda> PMID:27815347
- Gpr146: Gpr146<em1(IMPC)H>/Gpr146<em1(IMPC)H>
- Tnip1: Tnip1<tm1b(EUCOMM)Hmgu>/Tnip1<tm1b(EUCOMM)Hmgu>
- Chrm3: Chrm3<tm1Jwe>/Chrm3<tm1Jwe> PMID:11242080
- Arv1 (ARV1 homolog, fatty acid homeostasis modulator): Arv1<tm1.2Geno>/Arv1<tm1.2Geno> PMID:29491146
- Jakmip3: Jakmip3<em1(IMPC)J>/Jakmip3<em1(IMPC)J>
- Pank1: Pank1<tm1.1Suja>/Pank1<tm1.1Suja> PMID:20559429
- Dhtkd1: Dhtkd1<tm1Mmgu>/Dhtkd1<tm1Mmgu> PMID:32169121
- Mir122: Mir122<tm1.1Apts>/Mir122<tm1.1Apts> PMID:22820290
- Diaph3: Diaph3<tm1b(KOMP)Mbp>/Diaph3<+>
- Nr2c2: Nr2c2<tm1Amj>/Nr2c2<tm1Amj> PMID:20864514
- Tmem167: Tmem167<tm1a(EUCOMM)Hmgu>/Tmem167<+>
- Nepn: Nepn<tm1b(KOMP)Wtsi>/Nepn<tm1b(KOMP)Wtsi>
- Sirt7: Sirt7<tm1Fwa>/Sirt7<tm1Fwa> PMID:24210820
- Ncoa3: Ncoa3<tm1Jxu>/Ncoa3<tm1Jxu> PMID:18957541
- Ucp1: Ucp1<tm1Kz>/Ucp1<tm1Kz> PMID:12569166; Ucp1<tm1b(EUCOMM)Hmgu>/Ucp1<tm1b(EUCOMM)Hmgu>
- Nfkbid: Nfkbid<tm1a(EUCOMM)Wtsi>/Nfkbid<+>
- Gc: Gc<tm1.1(KOMP)Vlcg>/Gc<tm1.1(KOMP)Vlcg>
- Snorc: Snorc<tm1Lex>/Snorc<tm1Lex>
- Mstn: Mstn<lean>/Mstn<lean> PMID:19208906
- Ahsg: Ahsg<tm1Mbl>/Ahsg<tm1Mbl> PMID:12145157
- Fbxo10: Fbxo10<tm1b(KOMP)Wtsi>/Fbxo10<tm1b(KOMP)Wtsi>
- Dnajc15 (DnaJ heat shock protein family (Hsp40) member C15): Dnajc15<Gt(RRN226)Byg>/Dnajc15<Gt(RRN226)Byg> PMID:23530063
- G6pc2: G6pc2<tm1Lex>/G6pc2<tm1Lex> PMID:17265032
- Slc51a: Slc51a<tm1Pda>/Slc51a<tm1Pda> PMID:18292224
- Lipe: Lipe<tm1Rze>/Lipe<tm1Rze> PMID:12865325
- Tchp: Tchp<tm1Inag>/Tchp<tm1Inag> PMID:33691104
- Wdr45: Wdr45<em1Wrst>/Y PMID:34043061
- Stard10 (StAR related lipid transfer domain containing 10): Stard10<tm1Saaa>/Stard10<tm1Saaa> PMID:23200860
- Aebp1: Aebp1<tm1Hsro>/Aebp1<tm1Hsro> PMID:17299101
- Sack1g (scaffolding CK1 anchoring protein G): Fam83g<tm1a(EUCOMM)Wtsi>/Fam83g<tm1a(EUCOMM)Wtsi>
- Ndufs1 (NADH:ubiquinone oxidoreductase core subunit S1): Ndufs1<tm1b(EUCOMM)Hmgu>/Ndufs1<+>
- Dgat1: Dgat1<tm1Ryyo>/Dgat1<tm1Ryyo> PMID:19732742
- Pdia6 (protein disulfide isomerase associated 6): Pdia6<em1Btlr>/Pdia6<m1Btlr> PMID:31985756
- Mfsd1: Mfsd1<em1(IMPC)Tcp>/Mfsd1<em1(IMPC)Tcp>
- Npcd: Npcd<em1(IMPC)J>/Npcd<em1(IMPC)J>
- Lpcat3: Lpcat3<tm1c(EUCOMM)Wtsi>/Lpcat3<tm1c(EUCOMM)Wtsi> PMID:25806685
- Cebpb: Cebpb<tm1Vpo>/Cebpb<tm1Vpo> PMID:9916132
- Prdx3 (peroxiredoxin 3): Prdx3<tm1Hjha>/Prdx3<tm1Hjha> PMID:21902452
- Ska2: Ska2<tm1b(KOMP)Wtsi>/Ska2<+>
- Nkx2-3: Nkx2-3<tm1Rph>/Nkx2-3<tm1Rph> PMID:10926756
- Acbd3: Acbd3<tm1b(EUCOMM)Hmgu>/Acbd3<+>
- Foxa1: Foxa1<tm1Stf>/Foxa1<tm1Stf> PMID:10468578
- Pnpla2: Pnpla2<tm1Rze>/Pnpla2<tm1Rze> PMID:16675698; Pnpla2<tm1Rze>/Pnpla2<tm1Rze> PMID:21857651
- Kiss1r: Kiss1r<tm1.1Lex>/Kiss1r<tm1.1Lex> PMID:22067321
- Sar1b: Sar1b<em1Emle>/Sar1b<+> PMID:33964306; Sar1b<em2Emle>/Sar1b<+> PMID:33964306
- Abca8b: Abca8b<tm1a(EUCOMM)Wtsi>/Abca8b<tm1a(EUCOMM)Wtsi> PMID:28882873
- Fam234b: Fam234b<tm1a(EUCOMM)Wtsi>/Fam234b<tm1a(EUCOMM)Wtsi>
- Mark2: Mark2<tm1Hpw>/Mark2<tm1Hpw> PMID:17372192
- Pax7: Pax7<tm1.1(KOMP)Vlcg>/Pax7<+>
- Angptl3: Angptl3<hypl>/Angptl3<hypl> PMID:11788823; Angptl3<tm1Akos>/Angptl3<tm1Akos> PMID:16081640; Angptl3<tm1Kfuj>/Angptl3<tm1Kfuj> PMID:16508209; 2 more
- Ilrun: Ilrun<tm1a(KOMP)Wtsi>/Ilrun<tm1a(KOMP)Wtsi> PMID:32912065
- Elk4 (ETS transcription factor ELK4): Elk4<tm1a(EUCOMM)Wtsi>/Elk4<tm1a(EUCOMM)Wtsi>
- Inppl1: Inppl1<tm1Glas>/Inppl1<tm1Glas> PMID:15654325
- Apoa4 (apolipoprotein A-IV): Apoa4<tm1Bres>/Apoa4<tm1Bres> PMID:9323588
- Apof: Apof<tm1(KOMP)Vlcg>/Apof<tm1(KOMP)Vlcg> PMID:22363685; Apof<tm1(KOMP)Vlcg>/Apof<+> PMID:22363685
- Tbc1d22a: Tbc1d22a<tm1b(KOMP)Wtsi>/Tbc1d22a<tm1b(KOMP)Wtsi>
- Apom: Apom<tm1Cchr>/Apom<tm1Cchr> PMID:18006500
- Mogat2: Mogat2<tm1Far>/Mogat2<tm1Far> PMID:19287392; Mogat2<tm1.1Ryyo>/Mogat2<tm1.1Ryyo> PMID:19732742
- Lif: Lif<tm1Stw>/Lif<tm1Stw> PMID:14741342
- Lepr: Lepr<db>/Lepr<db> PMID:15309293
- Insig1: Insig1<tm1.1Aztc>/Insig1<tm1.1Aztc> PMID:23919961
- Cat: Cat<b>/Cat<b> PMID:4713148
- Cnot3: Cnot3<tm1.1Tya>/Cnot3<+> PMID:21897366; Cnot3<em1(IMPC)Rbrc>/Cnot3<+>
- Taco1: Taco1<em1(IMPC)J>/Taco1<em1(IMPC)J>
- Farp2: Farp2<tm1a(KOMP)Wtsi>/Farp2<tm1a(KOMP)Wtsi>
- Pde1a: Pde1a<em1(IMPC)H>/Pde1a<em1(IMPC)H>
- Fabp4: Fabp4<tm1Brsp>/Fabp4<tm1Brsp> PMID:8910278
- Crispld2: Crispld2<tm1.1(KOMP)Vlcg>/Crispld2<+>
- Cidea: Cidea<tm1Pli>/Cidea<tm1Pli> PMID:12910269
- Usp20: Usp20<em1Cya>/Usp20<em1Cya> PMID:33177714
- Slc27a5: Slc27a5<tm1Asta>/Slc27a5<tm1Asta> PMID:16618416
- Sh3tc1: Sh3tc1<tm1b(EUCOMM)Hmgu>/Sh3tc1<tm1b(EUCOMM)Hmgu>
- Angptl8 (angiopoietin-like 8): Angptl8<tm1Lex>/Angptl8<tm1Lex> PMID:20562862; Angptl8<tm1(KOMP)Vlcg>/Angptl8<tm1(KOMP)Vlcg> PMID:24043787; Angptl8<tm1(KOMP)Vlcg>/Angptl8<+> PMID:24043787
- Scp2: Scp2<tm1Kier>/Scp2<tm1Kier> PMID:17068117
- D630045J12Rik: D630045J12Rik<tm1b(KOMP)Wtsi>/D630045J12Rik<tm1b(KOMP)Wtsi>
- Pck1: Pck1<tm1.1Lre>/Pck1<tm1.1Lre> PMID:11792850
- Fabp6: Fabp6<tm1Lbal>/Fabp6<tm1Lbal> PMID:23251388
- Pon3: Pon3<tm1Dmsh>/Pon3<tm1Dmsh> PMID:25477283
- Ap4e1: Ap4e1<em1(IMPC)J>/Ap4e1<em1(IMPC)J>
- Tagap1: Tagap1<em1(IMPC)Tcp>/Tagap1<em1(IMPC)Tcp>
- Ccny: Ccny<tm1.1Smoc>/Ccny<tm1.1Smoc> PMID:26161966
- Gstk1: Gstk1<tm1Pgb>/Gstk1<tm1Pgb> PMID:21826057
- Enam (enamelin): Enam<Abte2>/Enam<+> PMID:22813216
- Reep1: Reep1<Gt(OST398247)Tigm>/Reep1<Gt(OST398247)Tigm> PMID:27638887
- Tnf: Tnf<tm1Gkl>/Tnf<tm1Gkl> PMID:9287059
- Fads1: Fads1<tm1.1(KOMP)Vlcg>/Fads1<tm1.1(KOMP)Vlcg>
- Ctsa: Ctsa<tm2b(EUCOMM)Hmgu>/Ctsa<tm2b(EUCOMM)Hmgu>
- Col11a2: Col11a2<tm1b(KOMP)Wtsi>/Col11a2<+>
- C1qtnf1: C1qtnf1<tm1Lex>/C1qtnf1<tm1Lex> PMID:27555298; C1qtnf1<em1(IMPC)Mbp>/C1qtnf1<em1(IMPC)Mbp>
- Apoc3: Apoc3<tm1Unc>/Apoc3<+> PMID:8089130; Apoc3<tm1Unc>/Apoc3<tm1Unc> PMID:8089130; Apoc3<tm1Unc>/Apoc3<tm1Unc> PMID:15734841
- Atp8b1: Atp8b1<em1(IMPC)Tcp>/Atp8b1<em1(IMPC)Tcp>
- Dennd5b: Dennd5b<em1(IMPC)Tcp>/Dennd5b<em1(IMPC)Tcp>
- Ppargc1b (peroxisome proliferative activated receptor, gamma, coactivator 1 beta): Ppargc1b<tm1.1Rev>/Ppargc1b<tm1.1Rev> PMID:17360356; Ppargc1b<tm1.1Avp>/Ppargc1b<tm1.1Avp> PMID:17090215
- Zbtb22 (zinc finger and BTB domain containing 22): Zbtb22<em1Yga>/Zbtb22<em1Yga> PMID:37154299
- Ccdc92: Ccdc92<tm1a(KOMP)Mbp>/Ccdc92<tm1a(KOMP)Mbp> PMID:36594018
- Aqp3: Aqp3<tm1Ask>/Aqp3<tm1Ask> PMID:10737773
- Wrnip1: Wrnip1<tm1a(EUCOMM)Wtsi>/Wrnip1<tm1a(EUCOMM)Wtsi>
- Snrk (SNF related kinase): Snrk<tm1Rra>/Snrk<tm1Rra> PMID:25505152
- Rnf7: Rnf7<tm1a(EUCOMM)Wtsi>/Rnf7<+>
- Pitx3: Pitx3<eyl>/Pitx3<eyl> PMID:20033184
- Arrdc3: Arrdc3<Gt(CSE151)Byg>/Arrdc3<Gt(CSE151)Byg> PMID:21982743
- Apol6: Apol6<em1Hsul>/Apol6<em1Hsul> PMID:38167864
- Cenpo: Cenpo<tm1b(KOMP)Mbp>/Cenpo<+>
- Pycr2: Pycr2<m1J>/Pycr2<m1J> PMID:33734376
- Il17rc: Il17rc<em1(IMPC)Mbp>/Il17rc<em1(IMPC)Mbp>
- Pgrmc1: Pgrmc1<em1Ejho>/Pgrmc1<em1Ejho> PMID:30356113
- Gpam: Gpam<tm1Rcol>/Gpam<tm1Rcol> PMID:12417724; Gpam<tm1.1Dali>/Gpam<tm1.1Dali> PMID:18339309
- Mia2: Mia2<cpto>/Mia2<cpto> PMID:21807889
- Tnks: Tnks<em1(IMPC)Hmgu>/Tnks<em1(IMPC)Hmgu>
- Ffar1: Ffar1<tm1Dgen>/Ffar1<tm1Dgen> PMID:18678612
- Osbpl11: Osbpl11<tm1b(EUCOMM)Hmgu>/Osbpl11<+>
- Chd7: Chd7<Whi>/Chd7<+> PMID:36232804
- Tars3: Tars3<em1Smoc>/Tars3<em1Smoc> PMID:37059185
- Pck2: Pck2<em1(IMPC)Tcp>/Pck2<em1(IMPC)Tcp>
- Ubr1: Ubr1<tm1Avar>/Ubr1<tm1Avar> PMID:11689692
- Cacna1b (calcium channel, voltage-dependent, N type, alpha 1B subunit): Cacna1b<tm1Ksw>/Cacna1b<tm1Ksw> PMID:15870896
- Dpp9: Dpp9<tm1a(EUCOMM)Hmgu>/Dpp9<+>
- Sik3: Sik3<tm1Htake>/Sik3<tm1Htake> PMID:22662228
- C2cd4b: C2cd4b<em1(IMPC)Wtsi>/C2cd4b<em1(IMPC)Wtsi>
- Arhgef4: Arhgef4<tm1a(KOMP)Wtsi>/Arhgef4<tm1a(KOMP)Wtsi>
- Grin3b: Grin3b<tm1b(KOMP)Wtsi>/Grin3b<tm1b(KOMP)Wtsi>
- Arr3: Arr3<em1(IMPC)J>/Arr3<em1(IMPC)J>
- Dgat2: Dgat2<tm1Far>/Dgat2<tm1Far> PMID:14668353
- Scd2: Scd2<tm1Myz>/Scd2<tm1Myz> PMID:16118274
- Or4m1: Or4m1<em1Tshu>/Or4m1<em1Tshu> PMID:31230984
- Plaat3: Plaat3<tm1.1Hsul>/Plaat3<tm1.1Hsul> PMID:19136964
- Abcb11: Abcb11<tm1b(EUCOMM)Hmgu>/Abcb11<+>
- Ghr: Ghr<tm1Jjk>/Ghr<tm1Jjk> PMID:16174655
- Hint2: Hint2<tm1.1Geno>/Hint2<tm1.1Geno> PMID:22961760
- Mfsd2a: Mfsd2a<tm1Dls>/Mfsd2a<tm1Dls> PMID:23209793
- Hpn: Hpn<Hlb320>/Hpn<Hlb320> PMID:22912808; Hpn<Hlb320>/Hpn<+> PMID:22912808
- Ins2: Ins2<Akita>/? PMID:17911348
- Tmem41b: Tmem41b<em1Cya>/Tmem41b<+> PMID:34871328
- Fgf23: Fgf23<tm1Tyam>/Fgf23<tm1Tyam> PMID:14966565
- Dusp1: Dusp1<tm1Brv>/Dusp1<tm1Brv> PMID:16814733
- Lmna: Lmna<tm1Stw>/Lmna<tm1Stw> PMID:11855819
- Asxl1: Asxl1<tm1a(EUCOMM)Wtsi>/Asxl1<+>
- Spp1: Spp1<tm1Blh>/Spp1<tm1Blh> PMID:17823662
- Crhr2: Crhr2<tm1Klee>/Crhr2<tm1Klee> PMID:12746321
- Zfp697: Zfp697<em1(IMPC)J>/Zfp697<em1(IMPC)J>
- Srebf1: Srebf1<tm1Mbr>/Srebf1<tm1Mbr> PMID:11782483; Srebf1<tm1Mbr>/Srebf1<tm1Mbr> PMID:16046411; Srebf1<tm2Jdh>/Srebf1<tm2Jdh> PMID:9329978
- Cyth3: Cyth3<tm2a(KOMP)Wtsi>/Cyth3<tm2a(KOMP)Wtsi> PMID:30837656
- Ubash3a: Ubash3a<tm1b(KOMP)Wtsi>/Ubash3a<tm1b(KOMP)Wtsi>
- Cisd1: Cisd1<em1(IMPC)Hmgu>/Cisd1<em1(IMPC)Hmgu>
- Bscl2: Bscl2<tm1.1Lchan>/Bscl2<tm1.1Lchan> PMID:22269949; Bscl2<tm1Geno>/Bscl2<tm1Geno> PMID:23680914
- Gna11: Gna11<tm1a(EUCOMM)Wtsi>/Gna11<tm1a(EUCOMM)Wtsi>
- Plin2: Plin2<tm1.1Asg>/Plin2<tm1.1Asg> PMID:23402988
- Gatm (glycine amidinotransferase (L-arginine:glycine amidinotransferase)): Gatm<tm1.1Isb>/Gatm<tm1.1Isb> PMID:23026748
- Cldn12: Cldn12<tm1.1(KOMP)Vlcg>/Cldn12<tm1.1(KOMP)Vlcg> PMID:31511021
- Mirc54: Mirc54<tm1.1Syu>/Mirc54<tm1.1Syu> PMID:34527673
- Txndc5: Txndc5<tm1.1(KOMP)Vlcg>/Txndc5<+>
- Pcdh15: Pcdh15<av-3J>/Pcdh15<av-3J> PMID:19816713
- Hsd11b1: Hsd11b1<tm1Yko>/Hsd11b1<tm1Yko> PMID:11546766
- Saa3: Saa3<tm1(KOMP)Vlcg>/Saa3<tm1(KOMP)Vlcg> PMID:25251243
- Pla2g12b: Pla2g12b<hlb218>/Pla2g12b<hlb218> PMID:22912808
- Angptl4: Angptl4<tm1Akos>/Angptl4<tm1Akos> PMID:16081640; Angptl4<tm1Lex>/Angptl4<tm1Lex> PMID:19318355; Angptl4<tm1Lex>/Angptl4<+> PMID:19318355; 1 more
- Pygl (liver glycogen phosphorylase): Pygl<tm1a(KOMP)Wtsi>/Pygl<tm1a(KOMP)Wtsi> PMID:31701076
- Nxph4: Nxph4<tm1Lex>/Nxph4<tm1Lex>
- Pitpna: Pitpna<tm1Vab>/Pitpna<tm1Vab> PMID:12788952; Pitpna<Gt(OST1152)Lex>/Pitpna<Gt(OST1152)Lex> PMID:12788952
- Slain2: Slain2<em1(IMPC)J>/Slain2<+>
- Igf2bp2: Igf2bp2<tm1Mini>/Igf2bp2<tm1Mini> PMID:25863250
- Lncenc1: Lncenc1<em1Smoc>/Lncenc1<em1Smoc> PMID:33059001; Lncenc1<em2Smoc>/Lncenc1<em2Smoc> PMID:33059001
- Inpp5k: Inpp5k<tm1Brd>/Inpp5k<+> PMID:18573875
- Pik3cb: Pik3cb<tm1.1Ehi>/Pik3cb<tm1.1Ehi> PMID:18780892
- Cidec: Cidec<tm1Pli>/Cidec<tm1Pli> PMID:18682832
- Grin2d: Grin2d<tm1a(EUCOMM)Wtsi>/Grin2d<tm1a(EUCOMM)Wtsi>
- Tmem68: Tmem68<tm1a(EUCOMM)Wtsi>/Tmem68<tm1a(EUCOMM)Wtsi> PMID:37648867
- Btbd16: Btbd16<tm2b(EUCOMM)Hmgu>/Btbd16<tm2b(EUCOMM)Hmgu>
- Cbl: Cbl<tm1Ddlb>/Cbl<tm2Wlan> PMID:17130487
- Acbd5: Acbd5<tm1b(EUCOMM)Wtsi>/Acbd5<tm1b(EUCOMM)Wtsi>
- Htr2c: Htr2c<tm1Knk>/Y PMID:19036977
- Mlxipl: Mlxipl<tm1Kuy>/Mlxipl<tm1Kuy> PMID:29669261
- Rnf10: Rnf10<tm1b(KOMP)Wtsi>/Rnf10<+>
- Sgms2: Sgms2<tm1Kenw>/Sgms2<tm1Kenw> PMID:21669879
- C3 (complement component 3): C3<tm1Hrc>/C3<tm1Hrc> PMID:10698180
- Cyp27a1: Cyp27a1<tm1.1(KOMP)Vlcg>/Cyp27a1<tm1.1(KOMP)Vlcg>
- Klb: Klb<tm1.2Sakl>/Klb<tm1.2Sakl> PMID:22958921
- Umod: Umod<urehr4>/Umod<urehr4> PMID:19692485; Umod<urehr4>/Umod<+> PMID:19692485; Umod<Urehd1>/Umod<+> PMID:23748428
- Grhl3: Grhl3<tm1a(EUCOMM)Wtsi>/Grhl3<+>

Further genes annotated to more specific terms (3):
- Agrp (agouti related neuropeptide)
- Bmal1 (basic helix-loop-helix ARNT like 1)
- Tm6sf2 (transmembrane 6 superfamily member 2)
